# Unusual molluscum contagiosum

Organism: Homo sapiens
Source: Human Phenotype Ontology gene annotations

Molluscum contagiosum is a cutaneous viral infection that is commonly observed in both healthy and immunocompromised children. The infection is caused by a member of the Poxviridae family, the molluscum contagiosum virus. Molluscum contagiosum presents as single or multiple small white or flesh-colored papules that typically have a central umbilication. The central umbilication may be difficult to observe in young children and, instead, may bear an appearance similar to an acneiform eruption. The lesions vary in size (from 1 mm to 1 cm in diameter) and are painless, although a subset of patients report pruritus in the area of infection. On average, 11-20 papules appear on the body during the course of infection and generally remains a self-limiting disease. However, in immunosuppressed patients, molluscum contagiosum can be a severe infection with hundreds of lesions developing on the body. Extensive eruption is indicative of an advanced immunodeficiency state.

Genes with this phenotype in their diseases (11):
- DOCK8 (dedicator of cytokinesis 8): combined immunodeficiency due to DOCK8 deficiency (OMIM:243700, 40/109)
- IKBKG (inhibitor of nuclear factor kappa B kinase regulatory subunit gamma): ectodermal dysplasia and immunodeficiency 1 (OMIM:300291, 3/8)
- PGM3 (phosphoglucomutase 3): immunodeficiency 23 (OMIM:615816, 1/8)
- STK4 (serine/threonine kinase 4): combined immunodeficiency due to STK4 deficiency (OMIM:614868, 1/4)
- IRF4 (interferon regulatory factor 4): immunodeficiency 131 (OMIM:621097, 1/1)
- ITPR3 (inositol 1,4,5-trisphosphate receptor type 3): immunodeficiency 133 (OMIM:621254, 2/2)
- PIK3R1 (phosphoinositide-3-kinase regulatory subunit 1): Activated PI3K-delta syndrome 2 (ORPHA:693681, occasional)
- MVK (mevalonate kinase): hyperimmunoglobulinemia D with periodic fever (OMIM:260920, 1/10)
- PIK3CD (phosphatidylinositol-4,5-bisphosphate 3-kinase catalytic subunit delta): Activated PI3K-delta syndrome 1 (ORPHA:693661, occasional)
- NCKAP1L (NCK associated protein 1 like): immunodeficiency 72 with autoinflammation (OMIM:618982, 1/5)
- CARMIL2 (capping protein regulator and myosin 1 linker 2): severe combined immunodeficiency due to CARMIL2 deficiency (OMIM:618131, 4/10)

Genes in whose patients this phenotype was looked for and not seen (1):
- CD28 (CD28 molecule): immunodeficiency 123 with HPV-related verrucosis (OMIM:620901, 0/3)

Further genes annotated to more specific terms (1):
CARD11

Identifier: HP:0032163
Synonyms: Molluscum contagiosum; Unusual Molluscum contagiosum infection
Parent terms: is a Unusual viral infection; is a Unusual viral skin infection
Child terms with annotated genes: Disseminated molluscum contagiosum (3)
